Organism: Drosophila melanogaster
Source: Alliance of Genome Resources disease annotations
Evidence codes: IEA electronic annotation

Associated genes (1):
- skd (skuld): implicated via orthology, IEA based on MED13L (Hsa), Med13l (Mmu)

Disease: impaired intellectual development and distinctive facial features with or without cardiac defects
A syndromic intellectual disability characterized by mild-to-profound developmental delay, intellectual disability, speech delay, hypotonia, variable congenital heart defects, and distinctive dysmorphic facial features including frontal bossing, upslanting palpebral fissures, depressed nasal bridge with bulbous tip, and macrostomia that has material basis in heterozygous mutation in the MED13L gene on chromosome 12q24.
Identifier: DOID:0070776
Synonyms: Asadollahi-Rauch syndrome; cardiac anomalies - developmental delay - facial dysmorphism syndrome; impaired intellectual development and distinctive facial features with or without cardiac defects; MED13L-related intellectual disability; MED13L syndrome; mental retardation and distinctive facial features with or without cardiac defects
Parent terms: is a autosomal recessive disease; is a syndromic intellectual disability; is a congenital heart disease; is a Facies; is a Craniofacial Abnormalities
